N4BP2 (Homo sapiens): relations recorded in curated interaction databases

N4BP2 interacts with ACBD5 (BioGRID) [PMID 34079125]; AGPS (BioGRID) [PMID 34079125]; AMOT (BioGRID) [PMID 34079125]; ANAPC2 (BioGRID) [PMID 34079125]; ANKRD17 (BioGRID) [PMID 29395067]; AP2B1 (BioGRID) [PMID 34079125]; ATG16L1 (BioGRID) [PMID 37689310]; BCL3 (BioGRID/HPRD) [PMID 12730195]; BICD1 (BioGRID) [PMID 28718761]; CAMK2D (IntAct) [PMID 29426014]; CCT8L2 (BioGRID) [PMID 33961781]; CEP250 (BioGRID) [PMID 23443559]; CEP63 (IntAct) [PMID 35709258]; CNOT2 (BioGRID) [PMID 29395067]; CNOT6L (BioGRID) [PMID 29395067]; CNOT7 (BioGRID) [PMID 29395067]; CNOT9 (BioGRID) [PMID 29395067]; CREBBP (BioGRID/HPRD) [PMID 12730195]; DAZL (BioGRID) [PMID 29395067]; DCAF4 (BioGRID) [PMID 37689310]; DCTN2 (BioGRID) [PMID 34079125]; DDX20 (BioGRID) [PMID 29395067]; DHFR2 (BioGRID) [PMID 34079125]; DISC1 (BioGRID) [PMID 33961781]; DNAJA2 (BioGRID) [PMID 33957083].
N4BP2 interacts with DUSP16 (BioGRID) [PMID 33961781]; DYNLL1 (BioGRID) [PMID 33961781, 35271311]; DYNLL2 (BioGRID) [PMID 33961781, 35271311]; EGLN3 (BioGRID) [PMID 26972000]; EP300 (BioGRID/HPRD) [PMID 12730195]; FAM120C (BioGRID) [PMID 29395067]; FAM136A (IntAct/BioGRID) [PMID 28514442, 33961781]; FAM98A (IntAct/BioGRID) [PMID 28514442, 33961781]; GARRE1 (BioGRID) [PMID 29395067]; HOOK1 (BioGRID) [PMID 28718761]; HOOK2 (IntAct) [PMID 34882091]; HSPA1A (BioGRID) [PMID 33961781]; HSPA1B (BioGRID) [PMID 33961781]; HSPA7 (BioGRID) [PMID 33961781]; KDM6A (BioGRID) [PMID 17761849]; KRT18 (BioGRID) [PMID 34079125]; KRT8 (BioGRID) [PMID 34079125]; LAMTOR1 (BioGRID) [PMID 34079125]; LZTS2 (BioGRID) [PMID 29395067]; MIB1 (BioGRID) [PMID 31462741]; MOV10 (BioGRID) [PMID 29395067]; NAA11 (BioGRID) [PMID 33961781]; NEDD4 (HPRD) [PMID 11717310]; NPAS1 (BioGRID) [PMID 33961781]; OBI1 (BioGRID) [PMID 29395067].
N4BP2 interacts with PATL1 (BioGRID) [PMID 29395067]; PEX14 (BioGRID) [PMID 34079125]; PFN1 (BioGRID) [PMID 34079125]; PLEC (IntAct/BioGRID) [PMID 30021884]; PRMT1 (BioGRID) [PMID 34728620]; PRPF19 (BioGRID) [PMID 29395067]; PXN (BioGRID) [PMID 34079125]; R3HDM2 (BioGRID) [PMID 29395067]; RBM47 (BioGRID) [PMID 29395067]; RBMS1 (BioGRID) [PMID 29395067]; RNF214 (BioGRID) [PMID 29395067]; RPGRIP1L (IntAct/BioGRID) [PMID 26638075]; RTCB (BioGRID) [PMID 35271311]; SAMD4B (BioGRID) [PMID 29395067]; SASS6 (BioGRID) [PMID 34079125]; SEPTIN10 (BioGRID) [PMID 34079125]; SF3B1 (BioGRID) [PMID 35271311]; SF3B3 (BioGRID) [PMID 35271311]; SMAP2 (BioGRID) [PMID 29395067]; SNAPC4 (BioGRID) [PMID 33961781]; STAU1 (BioGRID) [PMID 29395067]; SUZ12 (BioGRID) [PMID 27634302]; SYNE3 (BioGRID) [PMID 34079125]; TDRD3 (BioGRID) [PMID 29395067]; TIPARP (BioGRID) [PMID 35439318].
N4BP2 interacts with TNRC6B (BioGRID) [PMID 29395067]; TOLLIP (IntAct/BioGRID) [PMID 20936779]; TP63 (BioGRID) [PMID 20308539]; TP73 (BioGRID) [PMID 20308539]; VCL (BioGRID) [PMID 34079125]; VIRMA (BioGRID) [PMID 29507755]; VPS35 (BioGRID) [PMID 35271311]; YWHAG (IntAct/BioGRID) [PMID 36931259]; ZRANB1 (BioGRID) [PMID 35944360]; ZYX (BioGRID) [PMID 34079125].
N4BP2 is in a complex with ASH2L (CORUM) [PMID 17761849]; KDM6A (CORUM) [PMID 17761849]; KMT2C (CORUM) [PMID 17761849]; KMT2D (CORUM) [PMID 17761849]; NCOA6 (CORUM) [PMID 17761849]; PAXIP1 (CORUM) [PMID 17761849]; PPP6R3 (CORUM) [PMID 17761849]; PROSER1 (CORUM) [PMID 17761849]; RBBP5 (CORUM) [PMID 17761849]; WDR5 (CORUM) [PMID 17761849]; ZNF281 (CORUM) [PMID 17761849].